Organism: Homo sapiens
Source: ChEA3 tissue library, endocrine glands
Content: genes co-expressed with the factor in samples of this tissue

Co-expressed genes (300):
ZDHHC1, CSDE1, BBOX1, RIBC1, FUBP3, CPQ, CANX, ART5, FBXL5, CASC3, PTPRA, SPEF1, CTD-2027I19.2, TMEM59, RASGEF1C, SELENOV, TBX22, RBM11, THSD7B, HNRNPDL, RAP1A, SNTA1, AURKC, ALDH3A1, CRYZ,
GLI1, PRRG2, CATSPER3, KEAP1, SPATA9, SETD3, GDF10, RPS16, MORN1, MAP7D1, MBIP, SH2D4B, ODAM, RASL10A, C11orf52, RP11-443P15.2, PROC, CYP3A7-CYP3A51P, CTC-260E6.2, DBX2, CCDC47, RP11-296A16.1, AC002310.11, CFAP61, RP5-874C20.8,
CRHR2, CNTN3, THPO, SLC6A12, XPNPEP2, HNRNPUL2-BSCL2, WDR38, GOLGA8K, HS3ST6, THRAP3, RP3-369A17.6, TNNT1, MMP27, CTD-2026G22.1, YBX3, ARPC4-TTLL3, MYL2, IFT54, JAKMIP1, SLN, MAT2B, TNNT3, TSKS, CFAP46, CAST,
NSMCE4A, SBK3, DDX23, TRDN, CES1, SLC35D2, SPMIP6, PDE1A, RAP1GAP, CES1P1, ZNF30, C1orf87, THRAP3P1, AMPD1, RP11-578F21.6, KDM1B, TNNI2, KCNE2, SLC5A11, TAC1, ZFP91-CNTF, ASIP, PMF1-BGLAP, SLC26A9, GOLGA5,
RMP64, C9orf43, ASGR2, LARP4P, CEP70, EBF3, RSPH1, SSRP1, TMEM171, KLRG2, VIP, IL18RAP, ZNF653, DHRS7C, BAG3, KLHDC9, CD81, FLNC, TMEM87A, STYK1, RP11-169K16.8, OPN4, MYH15, RCAN2, SF3B2,
CHD4, SH2D2A, TMEM151A, SLC2A9, PRUNE1, TTLL10, CMTR1, TOR1AIP1, VIT, CACNG6, ABLIM2, ANKDD1B, PARD6A, LOC102724594, UNC45B, PPM1M, SLC25A12, PPP1R3F, IRX6, AIMP1, CLEC5A, TDRD10, PHOSPHO2, BFSP1, LPCAT2,
BMX, INTS10, TTC13, APOBEC3H, HYI, ACTN2, EGF, FUS, SPINK5, CCDC9, SLC6A13, FIP1L1, TAS2R14, CCDC61, STK25, CNDP2, ALKBH2, RP1-130H16.18, DSCAML1, IL15RA, MIOS, NT5C3AP1, ZKSCAN8P1, ARHGEF16, MAPKAPK3,
SFTPD, SMTNL1, COP1, LARP7, UBTF, GORASP2, RGS7, TNNI1, CIRBP, AC002985.3, ING4, SLC44A1, ZNF777, VIPR1, MTMR14, CUX1, HAAO, NPAS1, FHL1, CLCNKB, CLPTM1L, ANGPTL8, TMEM43, TDRD7, CALCOCO1,
PES1, MARK2, MARK1, DNAJA2, EVC2, ZFP2, TULP2, DTX2P1, PPFIBP2, ZNF76, ZFYVE21, MYF6, GSTP1, ZNF607, AP3B1, GLRA4, SEL1L2, DDX54, DLG3, CCAR2, WEE2, ATG16L1, UPF2, EVA1C, MYRIP,
ERC2, ASB14, ALDH1A1, TRIM63, MBTPS1, AIF1L, CAVIN4, DRC11, SDC2, MACROH2A1, KCNH8, CBLC, MYOZ1, PPP1R36, ATP6V0C, FOXP4, ANXA11, MAGOH, DCAF6, TMEM176B, SERPINF2, DBNL, DDRGK1, ILDR1, CUTC,
REM1, GOLGA8VP, LIMCH1, NCAPH2, NAA80, ZNF622, AKAP8, ABL1, GSTM1, TRIP6, SOX5, RAD21L1, RGS14, RIOX2, KRI1, ZMYND11, TENT2, TAB1, PPP1R12C, PCDH19, EIF1, SYT13, LMF2, BIVM-ERCC5, STX19,
SLC26A5, GFRA2, NRG3, ENPP5, RAD23A, IFT140, LRRFIP2, ATP2C2, TLE6, NUPR1, KAT8, SEMA3D, CNOT3, KIAA1755, RP11-548K23.11, GALNT11, PNPO, BEND5, MSL3, GTF2F1, KRABD1, ZBTB47, GAL3ST1, CYBRD1, NPM2

Transcription factor: MBD2 (methyl-CpG binding domain protein 2)
